microRNA set: tolerance induction to self antigen
Species: Homo sapiens
Database: miEAA, miRPathDB GO Biological process mature

microRNAs (3):
hsa-miR-21-5p hsa-miR-130a-3p hsa-miR-590-5p
